Transcription factor: E2F7 (E2F transcription factor 7)
Species: Homo sapiens
Database: DoRothEA
Confidence scale: A (highest, curated) to E (lowest, predicted from motifs or co-expression)

Confidence C, negative mode of regulation (2):
- E2F1 (E2F transcription factor 1)
- SP1 (Sp1 transcription factor)

Confidence C, positive mode of regulation (28):
- AGRN (agrin)
- ALDOA (aldolase, fructose-bisphosphate A)
- ARID1A (AT-rich interaction domain 1A)
- CD44 (CD44 molecule (IN blood group))
- DNMT1 (DNA methyltransferase 1)
- DST (dystonin)
- E2F8 (E2F transcription factor 8)
- EEF1A1 (eukaryotic translation elongation factor 1 alpha 1)
- ETS1 (ETS proto-oncogene 1, transcription factor)
- FOS (Fos proto-oncogene, AP-1 transcription factor subunit)
- HNRNPD (heterogeneous nuclear ribonucleoprotein D)
- HNRNPK (heterogeneous nuclear ribonucleoprotein K)
- LGALS1 (galectin 1)
- MYEOV (myeloma overexpressed)
- PDGFRA (platelet derived growth factor receptor alpha)
- PFKM (phosphofructokinase, muscle)
- PLK2 (polo like kinase 2)
- RCC1 (regulator of chromosome condensation 1)
- RFC4 (replication factor C subunit 4)
- RMI1 (RecQ mediated genome instability 1)
- SLC1A5 (solute carrier family 1 member 5)
- SMG6 (SMG6 nonsense mediated mRNA decay factor)
- STAG2 (STAG2 cohesin complex component)
- UHRF1 (ubiquitin like with PHD and ring finger domains 1)
- VGLL4 (vestigial like family member 4)
- WEE1 (WEE1 G2 checkpoint kinase)
- ZFP36L1 (ZFP36 like 1 zinc finger CCCH-type)
- ZNF367 (zinc finger protein 367)
